Organism: Rattus norvegicus
Source: Gene Ontology annotations
Aspect: biological process
Evidence codes: IEA electronic annotation; ISO sequence orthology

Genes annotated directly (2):
- Pex16 (peroxisomal biogenesis factor 16): involved in, IEA; ISO
- Sec16b (SEC16 homolog B, endoplasmic reticulum export factor): involved in, IEA; ISO

GO term: ER-dependent peroxisome organization
A process of peroxisome organization in which assembly or arrangement of constituent parts takes place in the endoplasmic reticulum.
Identifier: GO:0032581
Synonyms: endoplasmic reticulum-dependent peroxisome organization; ER-dependent peroxisome organisation
Parent terms: is a peroxisome organization
